Organism: Homo sapiens
Source: Enrichr library DisGeNET
Set type: genes associated with a disease
Resource: https://www.disgenet.org

Genes (9):
HLA-C, CCR5, HLA-A, TNFSF11, RBM45, TNF, HLA-DRB1, VIM, HLA-DQB1

Set: Seropositive rheumatoid arthritis
